Gene class: Skin - Hair cortex cells (cell type enriched in tissue)
Species: Homo sapiens
Database: Human Protein Atlas

Genes (250):
SCYGR2, KRTAP13-2, CYFIP2, VGLL1, CAPN12, KRT33B, HHIP, KRTAP29-1, HPCAL4, KRT83, SPINK13, KRTAP19-4, KRTAP23-1, PADI3, KRTAP9-2, RPH3A, KRTAP5-4, DPEP1, MSX2, DSG4, CHST2, KRTAP5-6, KRTAP9-9, CALML3, KRTAP10-3,
KRTAP2-4, MSI1, SCYGR7, KRTAP4-2, LYG2, ADGRB1, KRTAP10-6, KRTAP1-5, AMTN, IAPP, VSIG8, KRT81, KRTAP11-1, SLC40A1, KRTAP5-11, FHOD3, KRTAP4-11, KRTAP9-8, HEPHL1, KRTAP4-6, CSDC2, KRTAP10-1, KRTAP12-1, KRTAP5-1, IFNE,
KRT32, KRTAP5-7, KRTAP3-3, ERVW-1, GJA3, RTKN2, KRTAP3-2, KRTAP8-1, KRTAP10-7, KRTAP9-6, TRPM5, KRTAP10-4, SLC27A6, EHD3, DNAJC6, KRTAP9-4, LRRC3B, SLC5A10, GPRC5D, KRTAP10-12, FAM178B, DMBT1, KRTAP4-3, KRTAP2-3, LCE7A,
ANGPTL7, SPINK7, KRT39, KRT38, NEU2, KRTAP26-1, EPYC, CRLF1, DLX2, ZNF365, SH3GL3, ISM2, TEX15, CREG2, MYPN, KRTAP12-4, SLC4A1, PRR9, CST1, KRTAP19-3, ARSH, TCHHL1, SLCO5A1, KRT37, BLACAT1,
CFAP299, KRTAP4-4, BRS3, KIF5C, LAMP5, LRAT, SLC7A11, CALHM4, CBLN2, DPF1, FGF5, RNF182, LYPD6, LGR5, KRT6C, SLC24A2, EIF2B4, PLB1, SCYGR8, KRTAP5-2, KRTAP13-3, KRT31, KRT35, KRTAP4-9, CPA6,
KRTAP1-3, FRMPD1, KRTAP17-1, GNG4, TAGLN3, KRT33A, GJB6, KRTAP6-1, KRTAP24-1, KRTAP19-6, PIRT, LAP3, KRTAP4-12, PPP2R1B, KRT75, SMPDL3B, KRTAP5-10, KRTAP2-1, TCF7, CLEC2L, LY6G6D, SCYGR6, SERPINA1, KRTAP21-2, BHLHE23,
KRTAP19-1, TGM6, ATG4B, DRD5, KRTAP4-5, DNASE1L2, SLC1A6, KRT86, KRTAP10-2, KRT40, VRTN, KRTAP1-1, CGA, KRTAP13-1, DCSTAMP, KRTAP10-10, DLX1, KRTAP9-3, KRTAP19-7, CAPN14, KRTAP10-8, NR1I2, FER1L6, OTOP2, CTXN1,
LRRC15, SCYGR3, KRTAP4-8, SPSB4, GLRA2, KRTAP20-2, SERPINA3, KRTAP5-3, WNK4, KRTAP10-9, KRT82, KRTAP12-2, DLX4, OXCT2, PLCD1, KRTAP5-5, SHISA2, SCYGR10, KRTAP19-5, SERINC2, KRTAP7-1, KRT34, SERPINA4, SLC5A8, MT4,
PSORS1C2, SCYGR4, SLC38A3, KRTAP16-1, KRT85, KRTAP9-7, KRTAP1-4, CAPN8, KRT72, S100A2, SLC66A1, KRT26, KRTAP3-1, PRSS53, FGF18, KRT36, KRTAP10-11, CLDN17, FYB2, KRTAP9-1, PLA2G2E, KRTAP5-8, BAMBI, KRTAP4-16, RIMS2,
KRTAP4-1, ADAM7, DUSP14, S100A3, KRTAP4-7, CLDN14, ZAR1, PADI6, MLLT11, SRMS, KRTAP20-1, ABCA4, MREG, FAM43A, SMTNL2, CYRIA, KRT84, CHAC1, GJB2, KRTAP12-3, CCNA1, KRTAP2-2, HOXC13, SERPINB13, KRTAP10-5
